# ciliary transition zone

Organism: Drosophila melanogaster
Source: FlyBase phenotype annotations (phenotypic class, or the anatomical structure affected)

Genes whose perturbation gives this phenotype (4):
- Fam92 (Fam92): Fam92<1> (adult stage) PMID:31821146
- Cby (Chibby): Cby<1> PMID:22508513
- Cep290 (Centrosomal protein 290kDa): Cep290<ΔC> (absent, adult stage) PMID:33370260; Cep290<1> (spermatogenesis) PMID:33370260; Cep290<ΔC> (spermatogenesis) PMID:33370260; 1 more
- DZIP1 (DZIP1): DZIP1<1> (adult stage) PMID:31821146
